# congenital muscular dystrophy-dystroglycanopathy type A1

Organism: Homo sapiens
Source: Rat Genome Database disease ontology annotations
Evidence codes: IAGP association of genotype and phenotype

A congenital muscular dystrophy-dystroglycanopathy type A that has material basis in homozygous or compound heterozygous mutation in POMT1 on 9q34.13.

Genes annotated directly (6):
- DAG1 (dystroglycan 1): IAGP from ClinVar PMID:25741868
- FKRP (fukutin related protein): IAGP from ClinVar PMID:11592034; IAGP from ClinVar PMID:14652796; IAGP from ClinVar PMID:16368217; 2 more
- FKTN (fukutin): IAGP from ClinVar PMID:10545611; IAGP from ClinVar PMID:17044012; IAGP from ClinVar PMID:19015585; 2 more
- LOC126863158: IAGP from ClinVar PMID:25741868
- POMT1 (protein O-mannosyltransferase 1): IAGP from ClinVar; IAGP from OMIM; IAGP from ClinVar PMID:12369018; 4 more
- POMT2 (protein O-mannosyltransferase 2): IAGP from ClinVar PMID:25741868

Identifier: DOID:0111237
Synonyms: cerebroocular dysplasia-muscular dystrophy syndrome; COD-MD syndrome; congenital muscular dystrophy dystroglycanopathy with brain and eye anomalies, type A1; HARD syndrome; hydrocephalus, agyria, and retinal dysplasia; MDDGA1
Parent terms: is a congenital muscular dystrophy-dystroglycanopathy type A
